# CGRP receptor complex

Organism: Homo sapiens
Source: Enrichr library Jensen COMPARTMENTS
Set type: proteins located in a subcellular compartment
Resource: http://compartments.jensenlab.org/

Genes (55):
- ADM2 (adrenomedullin 2)
- PCP4 (Purkinje cell protein 4)
- TRPM7 (transient receptor potential cation channel subfamily M member 7)
- ADCYAP1R1 (ADCYAP receptor type I)
- TRPV2 (transient receptor potential cation channel subfamily V member 2)
- GAST (gastrin)
- SAG (S-antigen visual arrestin)
- HTR4 (5-hydroxytryptamine receptor 4)
- VIPR2 (vasoactive intestinal peptide receptor 2)
- RAMP1 (receptor activity modifying protein 1)
- SST (somatostatin)
- LCT (lactase)
- HTR1F (5-hydroxytryptamine receptor 1F)
- MAGT1 (magnesium transporter 1)
- CRTC1 (CREB regulated transcription coactivator 1)
- SHPK (sedoheptulokinase)
- CD207 (CD207 molecule)
- CREM (cAMP responsive element modulator)
- CRCP (CGRP receptor component)
- ADM (adrenomedullin)
- ACHE (acetylcholinesterase (Yt blood group))
- KL (klotho)
- NPY (neuropeptide Y)
- VIP (vasoactive intestinal peptide)
- COLQ (collagen like tail subunit of asymmetric acetylcholinesterase)
- NPS (neuropeptide S)
- SLC45A2 (solute carrier family 45 member 2)
- CA7 (carbonic anhydrase 7)
- KNG1 (kininogen 1)
- TACR2 (tachykinin receptor 2)
- FOS (Fos proto-oncogene, AP-1 transcription factor subunit)
- NPY2R (neuropeptide Y receptor Y2)
- ADO (2-aminoethanethiol dioxygenase)
- IAPP (islet amyloid polypeptide)
- CALCR (calcitonin receptor)
- CALCRL (calcitonin receptor like receptor)
- NTRK1 (neurotrophic receptor tyrosine kinase 1)
- P2RX3 (purinergic receptor P2X 3)
- CALCA (calcitonin related polypeptide alpha)
- TRPV1 (transient receptor potential cation channel subfamily V member 1)
- NPY1R (neuropeptide Y receptor Y1)
- PAM (peptidylglycine alpha-amidating monooxygenase)
- RAMP2 (receptor activity modifying protein 2)
- TAC1 (tachykinin precursor 1)
- NEK2 (NIMA related kinase 2)
- VIPR1 (vasoactive intestinal peptide receptor 1)
- AREG (amphiregulin)
- ACKR5 (atypical chemokine receptor 5)
- U2SURP (U2 snRNP associated SURP domain containing)
- CREB1 (cAMP responsive element binding protein 1)
- CCKBR (cholecystokinin B receptor)
- RHAG (Rh associated glycoprotein)
- TACR1 (tachykinin receptor 1)
- RAMP3 (receptor activity modifying protein 3)
- BDNF (brain derived neurotrophic factor)
